Organism: Macaca mulatta
Source: Gene Ontology annotations
Aspect: biological process
Evidence codes: IEA electronic annotation

Genes annotated directly (1):
- BMP4 (bone morphogenetic protein 4): involved in, IEA

GO term: ureter morphogenesis
The process in which the anatomical structures of the ureter are generated and organized. The ureter is a muscular tube that transports urine from the kidney to the urinary bladder.
Identifier: GO:0072197
Parent terms: is a animal organ morphogenesis; is a tube morphogenesis; part of ureter development
